Organism: Mus musculus
Source: Enrichr library Allen Brain Atlas
Set type: genes expressed above or below the brain average in a brain structure
Resource: http://www.brain-map.org/

Up-regulated or higher (301):
Abca1, Abcc12, Abt1, Acer2, Acly, Adamts2, Adamts3, Adgrg2, Agap1, Aicda, Aida, Ak4, AKR1C3, Aktip, Alg10, Alg14, Alg2, Alkbh5, Alkbh6, Alms1, Amigo3, Amn1, Ap1m2, Apba1, Atp11a,
Atp5mf, Bcap31, Bean1, Best1, Bnc2, Brca1, Btnl9, C11ORF53, C21ORF2, C3ORF17, C3ORF18, C5ORF15, C5ORF63, C8ORF82, Calcb, Calcr, Caprin2, Cast, Cbfb, Cbr1, Ccdc38, Ccdc61, CCL3L3, Ccna2, Cd151,
Cdv3, Cdx4, Cfl2, Chrnb3, Clcn6, Cldn23, Clpb, Cmc1, Col14a1, Coxfa4l2, Cpne3, Cpt1a, Crebl2, Crygn, Ctcf, Gip, Cxxc4, Dbh, Dcaf15, Ddc, Degs1, Dennd1b, Dhrs1, Dock11, Dtl,
Ebpl, Edn1, Eef1akmt2, Eif3f, Eif4b, Emx2, Enpp4, Fancm, Fbxo5, Fdx1, Fen1, Fez2, Fgd1, Ftmt, Fut9, Fyttd1, Gadd45gip1, Galnt12, Galr2, Ghrl, Gjb5, Gkn1, Gmpr, Gne, Gnpnat1,
Golim4, Gsdmd, Gsdme, Gtf2b, Hat1, Heatr5a, Hmbs, Hpse, Hsdl1, Idh1, Idi1, Ido1, Igf1, Igsf5, Ikbip, Il12a, Iqcb1, Irx4, Itgb1bp2, Jag2, Katnip, Kcnj1, KIAA0430, Klk14, Kpna2,
Krt13, Krt34, Larp4, Leng1, Lgals3, Lhfpl1, Lims1, Lipa, LOC101928991, Lpcat2, Lpcat3, Lrat, Lrrc24, Lrrc26, Lrrtm2, Lrsam1, Lsm5, Ltbr, Mafk, MAGEA11, Maoa, Mapkbp1, Mecp2, Mettl16, Mettl4,
Mfsd1, Atr, Mogs, Mospd2, Mre11a, Mrgpre, Mrm3, Mrpl10, Mrpl41, Msi1, Mto1, Muc5b, Mvd, Myct1, Myo6, Naglu, Ncam1, Ndufb4, Ndufc1, Neurog1, Nfatc2, Ngfr, Nhlh2, Nhlrc1, Nipal1,
Nlrc3, Noc3l, Nod1, Nsd2, Nup205, Ocel1, Oprm1, Ostf1, Ovch2, Ovgp1, P2ry13, Panx1, Papss1, Pard6a, Parvb, Pcbd1, Pcgf5, Pcyox1l, Pdcl3, Pfdn4, Pgm1, Phox2b, Pias4, Pjvk, Plekha3,
Plekhn1, Plpp4, Pls1, Plxna1, Rpa2, Pom121l2, Popdc2, Prdx1, Prkar2a, Prkn, Pth1r, Ptk6, Ptov1, Ptp4a2, Rac3, Rassf6, Rbm14, Rel, Rgs13, Rhbdd3, Rpain, Rpgrip1l, Rps18, Rps20, Rragc,
Rsbn1l, Rtkn2, S100a1, S100a10, S100a13, Sarnp, Scamp1, Scgb3a1, Scml4, Scrib, Scrt2, Sdf2, Sem1, Senp5, Sephs2, Sesn2, Six6, Slc29a2, Slc30a9, Slc6a2, Slc7a5, Slc9d1, SLFN12L, Smad6, Smad9,
Smarcal1, Spaca3, Spr, Stbd1, Sync, Sytl1, TAZ, Tecta, Timm10, Tmco6, Tmem117, Tmem132c, Tmem239, Tmem80, Tmem86b, Tnfsf14, Trim36, Trim72, Trmu, Tspan12, Tspan6, Ttc23l, Txndc17, Tyms, Tysnd1,
Tyw2, Ube2u, Ubfd1, Ubr1, Ugt1a6a, Upp2, Usp34, Usp6nl, Usp9x, Vezf1, Wdfy2, Wwox, Yars2, Zbtb1, Zbtb42, Zcchc2, Zdhhc1, Zfp30, Zfp367, Zfp689, Zik1, ZNF274, ZNF444, ZNF449, ZNF471,
Zscan21

Down-regulated or lower (300):
C1QTNF9B, Cyb5r2, Wfdc5, Sh3yl1, Gsg1, Dph3, C12ORF29, Slc44a4, Atp6v0a4, Sh3bp2, Mpzl3, Gask1b, Bnip2, Taar6, Krtcap3, Col22a1, C21ORF62, Tmprss11f, Scube3, Med7, Dnmt3l, Sema4d, Lcn8, Dnase2a, Slc6a19,
ZNF613, Trib3, Ltf, Cd46, Lrrc40, Cwc15, Sectm1b, Zcchc9, Cntln, Ankrd34a, Plscr1, Myod1, Mybpc2, Sfxn2, Hrh4, TAS2R13, UGT2B10, Gpx8, Med9, Cwf19l1, Or2t6, Alg3, Ly6g5c, Bhmt, Plpp2,
Cyyr1, Cd320, C16ORF52, C9ORF40, Hgfac, Actl7b, Rab27a, Mtbp, Amn, Uggt2, Npff, Lyg1, Mettl22, Tlr9, Olah, Mpg, Vsig10l, Polr3f, Emp3, Nnmt, Tktl2, Fblim1, Trpv1, Casp7, Stag3,
Pou4f3, Emcn, Tcl1, F3, Depdc1b, Prr9, Cimap1a, Qrich2, Kcnq4, Adam20, Mogat2, Fah, Arpp19, C1d, Alpi, Crisp2, Spag16, Gprasp3, Zfp42, Dera, OR4C45, Il34, Ydjc, ZNF384, Napepld,
Nt5e, Mmp21, Ap4m1, Susd5, Spaca1, Enpp3, Lrrc8e, Cd5, Adamts20, Smc4, OR1L6, Lipc, Mpl, Hmgcs2, Tlr6, Scgb3a2, Anpep, Zfp488, Slc25a32, C16ORF96, Rbbp8, Adgrd1, Snta1, C19ORF25, Slc14a2,
Zfp667, Rad51ap1, Acot8, Lrr1, Dcxr, Senp1, Mgst1, Surf6, Trip13, Slc16a5, Ccdc63, Cyb5r4, Gpr132, Mpzl2, Ccl22, Slc6a3, Plekhf1, Dpt, Poglut2, Dhfr, Cfb, Arr3, Myom3, Gsto2, Casp8ap2,
Tmem245, Slc25a38, Fjx1, Ucma, Slc10a1, Alg9, Cdca7, Zbtb8b, Itgam, Mbl2, Gdf2, Fmo1, Cpa1, Zdhhc12, Wipf1, Il18, Lgsn, Tmem179b, Prox1, Zfp551, Ercc8, Sema4c, Marchf1, Or8d4, Zswim3,
Usp42, Xrcc4, Cstf3, Cxcl13, Tmem79, Krt1, Nek8, Crabp2, P2ry10, Commd1, Gstm1, Lmo1, Myoz1, Dmbt1, Crp, Zan, Rnf185, Fgfbp3, Pck1, ZNF7, C11ORF94, Zscan20, Tnfaip8l1, Chac2, Hk3, Prss45,
Derl2, Tent5b, Tmem171, Gin1, Slc44a3, ZNF616, Rbm4b, Pkn2, Spmap2l, Eddm3b, Mkrn1, Epsti1, Gp6, Reg3g, Kcnh6, Fasl, Twf2, Acvr1c, Setbp1, Ramp2, Sec63, Cdh1, Crip1, Zfp786, Kremen2,
Lcn9, Wdsub1, Maml3, Anxa13, Wbp2nl, Barhl1, Terb1, Vangl1, Foxr1, Adamts13, Ulbp1, Ada, OR2T8, Lpar5, Fcgr2b, Zdhhc23, Rnase13, Zfp579, Haus4, Tex28, Dctpp1, Pgm2, Plek2, Clec4g, Gngt1,
Dytn, Slc43a1, Cinp, Mb, Krt84, Gcat, Nemp1, Mycbpap, Ptpn7, Parp9, Rcn3, Ung, Nlrp2, Mei1, Cryz, C10ORF82, Ntrk1, Mtfr1, Izumo1r, Cst11, Tmem144, Slc47a1, Farp2, Inmt, Nxph2,
Fam162b, Cdc42ep5, Otud6a, Acot1, Smtn, Mgat1, Crabp1, Smagp, Aadat, Ly96, Gfpt2, Chst9, Cbx7, Cd300e, Alppl2, Tmem119, Ninj2, Trpc7, Vkorc1, Hsf5, Hacd4, Gpa33, Dennd10, Pkp4

Set: r1 part of the 'mesencephalic' trigeminal nucleus
